Organism: Homo sapiens
Source: KEA3, KinomeScan library
Content: kinases bound by a drug in KINOMEscan assays

Kinases bound (37):
ABL1, ABL2, BLK, BRAF, CIT, CSF1R, CSK, DDR1, DDR2, EPHA2, EPHA3, EPHA4, EPHA5, EPHA8, EPHB1, EPHB2, EPHB3, EPHB4, FGR, FRK, FYN, HCK, KIT, LCK, LYN,
MAP3K20, MK11, MK14, PGFRA, PGFRB, PTK6, RAF1, SRC, SRMS, TNNI3K, TXK, YES1

Set: ALW-II-38-3
